microRNA set: methylarsonite methyltransferase activity (GO:0030792)
Species: Homo sapiens
Database: miEAA, GO Annotations indirect mature

microRNAs (93):
- hsa-miR-20b-3p
- hsa-miR-6783-3p
- hsa-miR-6746-5p
- hsa-miR-34b-3p
- hsa-miR-1343-3p
- hsa-miR-23a-5p
- hsa-miR-215-5p
- hsa-miR-6748-3p
- hsa-miR-4755-5p
- hsa-miR-3929
- hsa-miR-3140-3p
- hsa-miR-665
- hsa-miR-6852-5p
- hsa-miR-1224-3p
- hsa-miR-6742-3p
- hsa-miR-5006-3p
- hsa-miR-6808-5p
- hsa-miR-129-5p
- hsa-miR-99a-5p
- hsa-miR-18b-5p
- hsa-miR-3672
- hsa-miR-5690
- hsa-miR-6873-3p
- hsa-miR-4735-3p
- hsa-miR-211-5p
- hsa-miR-6790-3p
- hsa-miR-6747-3p
- hsa-miR-6817-3p
- hsa-miR-6771-5p
- hsa-miR-744-3p
- hsa-miR-5571-5p
- hsa-miR-640
- hsa-miR-4740-3p
- hsa-miR-4421
- hsa-miR-8055
- hsa-miR-8079
- hsa-miR-5699-3p
- hsa-miR-940
- hsa-miR-6893-5p
- hsa-miR-1827
- hsa-miR-6501-5p
- hsa-miR-6805-3p
- hsa-miR-6734-3p
- hsa-miR-1267
- hsa-miR-6814-5p
- hsa-miR-4478
- hsa-miR-5187-3p
- hsa-miR-623
- hsa-miR-5691
- hsa-miR-18a-5p
- hsa-miR-4722-5p
- hsa-miR-3614-5p
- hsa-miR-7160-5p
- hsa-miR-3194-3p
- hsa-miR-6864-3p
- hsa-miR-5693
- hsa-miR-3652
- hsa-miR-130b-5p
- hsa-miR-3135b
- hsa-miR-150-5p
- hsa-miR-6500-3p
- hsa-miR-939-3p
- hsa-miR-23b-5p
- hsa-miR-138-1-3p
- hsa-miR-4761-5p
- hsa-miR-6513-3p
- hsa-miR-4423-5p
- hsa-miR-6727-3p
- hsa-miR-183-3p
- hsa-miR-4279
- hsa-miR-216a-5p
- hsa-miR-4680-3p
- hsa-miR-6821-3p
- hsa-miR-1976
- hsa-miR-485-5p
- hsa-miR-4753-3p
- hsa-miR-4430
- hsa-miR-4649-3p
- hsa-miR-4524a-3p
- hsa-miR-6778-3p
- hsa-miR-367-5p
- hsa-miR-4427
- hsa-miR-6885-3p
- hsa-miR-1245a
- hsa-miR-204-5p
- hsa-miR-216b-5p
- hsa-miR-3120-5p
- hsa-miR-6884-5p
- hsa-miR-192-5p
- hsa-miR-6787-3p
- hsa-miR-4722-3p
- hsa-miR-498-5p
- hsa-miR-26b-5p
